measurements
Homo sapiens, Harmonizome dataset GeneRIF Biological Term Annotations

Set type: biological term
Association: gene-biological term associations from literature-supported statements describing functions of genes
Measurement: association by literature curation

Genes (133):
ABCB1 ACE ADAMTS13 ADIPOQ ADIPOR1 ADK AFP AMH APP AQP2 B2M BCL11A BDNF BGLAP CA9 CALCA CATSPER2 CCL11 CCL17 CCN2 CCS CD28 CDK5R1 CEACAM5 CFL1
CGA CHI3L1 CLU CNDP1 COL1A1 COL5A1 CPB2 CRB1 CRP CRYGS CSF3 CST3 CTSK CXCL10 CXCL8 DKK1 DPP4 DYNLL1 E2F3 EDN1 EP300 F5 FGF21 FGF23 FLT1
FST GH1 GHRL GP6 GPD1 GRIK2 GZMB H2AX HIF1A HTT IAPP IFNG IGES IL10 IL18 IL1B IL6 IL6R INS KCNE5 KDM4C KDM6A KLK2 KLK3 LBP
LCN2 LEP LGALS3 LPA LTF MC4R MMP3 MMP9 MSLN MTHFR MUC1 MUC16 NHERF1 NPPB NR3C1 P2RY6 PAPPA PF4 PIGF POLR2A POMC PON1 PPARG PPARGC1A PTEN
PTPRN PYY PZP RECQL4 RHBG RPE65 S100B S1PR1 S1PR3 SERPINE1 SLC17A3 SLC18A2 SLC5A1 SOD1 SUOX TEKT2 TERC TERT TGFB1 TGFB3 TH TNF TNFRSF21 TNFRSF8 TNNI3
TNNT2 TP53 TREML1 UGT1A1 VDR VEGFA WFDC2 ZFP36
